Organism: Homo sapiens
Source: ChEA3 tissue library, osteoblast
Content: genes co-expressed with the factor in samples of this tissue

Co-expressed genes (300):
DSG3, ARL17B, ZNF506, ZNF430, ACAP1, Z97634.3, MKRN9P, SUZ12P1, ABHD1, H4C14, SACK1A, MARVELD2, SLC28A2, H2AC11, TVP23C, DNAH14, INMT, C2, AP002962.1, GIMAP2, RP11-551L14.4, NRSN1, ANKLE1, HYKK, CCDC122,
EPPIN, H2AC8, CEP70, TPH2, H3C15, H3C14, APOL4, H2BC7, H1-2, ZNF273, DNAI4, GSTO2, RP11-8L18.2, PCDH11X, ZNF774, CCDC66, CD6, DLEU1, CCL16, SLC3A1, METTL8, SLC22A25, IHO1, ZNF26, GLB1L3,
LRMDA, IZUMO1, RP11-111M22.2, NCMAP, MPV17L, CFAP221, TEX9, RGS9, HMGB1P39, FER1L5, HCAR1, TCF23, ZNF19, ACSM2B, SPECC1, GUSBP2, GALM, ZNF493, ZBTB25, MTO1, PPP5D1P, FUT2, CYB5R5, CLEC2B, H4C1,
ZNF483, AKIP1, SPATA6L, PEAK3, IKZF3, TMEM236, ADGRE2, ZNF814, NUBPL, BEAN1, MYO1F, MYLK3, RP11-358L22.2, DUSP28, PNLIPRP1, AC016712.1, NIBAN3, H2AC19, NDUFB9P1, KLRD1, IGSF6, ZNF385C, TAC4, CTCFL, H3C10,
H3C7, CTB-50L17.14, EFCAB12, CFAP69, MYO15A, CYB5R4, SPCS1, CCDC169, ZNF675, SLFN12L, OLA1P3, RP11-333E13.4, SCIMP, UGT1A1, ASPA, HMGN1P12, CFAP251, ZNF383, ZNF562, CEP43, AC109344.1, PON3, SLC16A10, CTC-479C5.12, PTGR2,
CTD-2370N5.3, GLRX5, PLEKHA5, MARCKSL1P2, RP11-617J18.1, ZNF101, PDE6A, RP11-697N18.1, H2BC17, H3C13, RPL21P122, ZNF891, AC007040.11, CIITA, C2orf81, TTYH1, RP11-58E21.1, RP11-226E21.4, FAM204A, INSL6, GRAMD4P3, TMPRSS4, RP11-467I20.4, MTARC1, EYS,
RSRC1, DIPK2B, AC084290.2, ITGAX, TMEM78, ODF2L, ZNF850, ZNF394, RP11-52B19.10, H2BC12L, KCNJ15, ATF7IP2, RP11-452D2.2, NEK4, H2BC8, NOPCHAP1, SLC34A2, SMAD2, CTC-281F24.3, FBXO15, PATL2, MEIOC, CCDC30, CASP10, CARINH,
GPR82, PEX26, RBM47, STMND1, H2BC15, RP11-386I23.1, ZNF563, H2BC11, ZNF835, ADAM32, RP4-597J3.1, ACSF3, MCF2L2, KLB, AC008072.1, ZNF429, SALL4, RP11-124L9.2, ZNF716, RP11-705C15.2, IBA57, XPNPEP3, NUDT6, AP4S1, GBP4,
H1-3, CCDC148, RP11-506B6.7, RP11-356I18.1, ATP1B4, ZNF283, ERVW-1, NUGGC, MTPAP, FGF13, SIGLEC8, BEST1, CIAO2AP1, RP11-583F2.1, AL049794.1, MRPS30, PACRGL, HMGB1P23, C4BPB, CCDC198, ABCA9, RP11-395C17.1, RP11-1023L17.2, HNRNPA1P54, CCNB3P1,
RP11-169L17.3, PPP1R26P1, RILPL2, RP11-160A9.3, TOGARAM2, RP11-24B13.2, SLC25A16, BMP2KL, SPATA21, LRG1, MEGF11, SLC6A20, SCML4, LINC00680, CDC20B, H3C11, HINFP, ANKRD62, COX5BP3, SLC71A3P, NFKBIL1, SPAG16, USHBP1, SPATA17, FCRL5,
GOLGA2P5, UPB1, CCDC90B, ZNF8, GDPGP1, ANXA13, RP11-384L8.2, ZNF557, RNFT2, TNFRSF9, AC005086.2, ACSM5, ZNF431, TPRG1, ZSWIM1, AKR1B15, SLC35E3, ABCA10, C6orf141, DCLRE1C, SIGLEC10, RP11-123C21.3, NOA1, ZNF382, MGAT4C,
CATSPERB, ZNF85, ANKRD36BP2, CHRNA7, PTPN7, OPHN1, SLC11A1, ELF5, CFAP107, RP11-709A23.2, C16orf54, ZNF7, SPIB, STK33, H3C3, PLAAT3, HLA-DQA1, PANK2, MPPED2, MARVELD3, KYNU, RP11-648O15.1, ACSM2A, CHST12, AFG2A

Transcription factor: ZNF208 (zinc finger protein 208)
